Organism: Drosophila melanogaster
Source: Gene Ontology annotations
Aspect: cellular component
Evidence codes: IDA direct assay

Genes annotated directly (2):
- ana3 (anastral spindle 3): located in, IDA PMID:32543652
- unc (uncoordinated): located in, IDA PMID:24244850

GO term: ring centriole
A ring-like structure observed at the base of the ciliary cap of insect spermatids. This structure may anchor the axoneme to the ciliary cap membrane and/or act as a diffusion barrier, proposed to be analogous to the annulus of mammalian sperm flagellum.
Identifier: GO:0061823
Parent terms: is a cellular anatomical structure; part of cilium
